ZNF2 (zinc finger protein 2)
Homo sapiens, ChEA3 tissue library, circulatory

Content: genes co-expressed with the factor in samples of this tissue

Co-expressed genes (300):
HTATSF1P1, METTL2A, TBR1, RP11-154D6.2, AC004386.4, LYPD4, RP5-928E24.4, Z97634.3, GGT6, IFNL3P1, LRRC4C, GJD2, CIROZ, CRB1, GCM1, RP11-492D6.3, MYO3B, CNOT7, NMD3, OR9Q1, CACNA1E, KAT7, AC013470.8, AC073055.2, PLAG1,
RP11-401N16.2, ASIC2, UBTFL11, ARX, SLC17A8, KLHDC7A, SLITRK2, GRM3, AC091493.1, NEK8, TBX6, HMGN2P17, OPRK1, ZNF688, RP1-296G17.3, SLC25A48, FAM110D, G6PC2, SIX3, AARS1P1, ABC12-47043100G14.2, ABHD17AP7, AC003958.6, AC004062.2, AC004866.1,
AC005040.3, AC005042.1, AC005176.1, AC005176.3, AC005178.1, AC005626.3, AC005741.2, AC005777.3, AC005794.1, AC006070.12, AC006133.7, AC006328.1, AC006328.9, AC006335.10, AC006390.4, AC006499.9, AC007115.3, AC007322.1, AC007322.3, AC007322.5, AC007742.3, AC007967.2, AC007967.4, AC008622.1, AC008641.1,
AC008984.7, AC009161.1, LINC03052, AC009237.6, AC009477.7, AC009480.4, AC009491.1, AC009892.2, AC009947.5, AC009969.1, AC010086.5, AC010141.1, AC010141.6, AC010141.8, AC010154.2, AC010518.2, AC010518.3, AC011233.2, AC011380.1, AC012005.2, AC012075.1, AC012363.1, AC013410.2, AC013442.1, AC015818.6,
AC016734.1, AC018696.4, AC018880.1, AC018902.1, AC019185.3, AC022210.1, AC023274.4, AC023274.6, AC024082.3, AC026449.1, AC027124.2, AC027124.3, AC053503.2, AC055866.1, AC062016.3, AC063956.1, AC063956.2, AC068287.1, AC069499.1, AC073130.2, AC073464.6, AC078974.2, AC087499.8, AC087651.1, AC090955.5,
AC091069.1, AC091304.1, AC092170.1, AC092601.1, AC092628.3, AC097463.2, AC097499.2, AC098784.1, AC103563.3, AC103563.6, AC104581.1, AC105009.1, AC106901.1, AC112719.1, AC114755.2, AC126407.1, AC127391.3, AC133104.2, AC136616.3, AC137675.1, AC138623.1, AC171558.2, ADAM20P3, AF196972.10, AF228730.5,
AF238380.8, AGPAT5P1, AL031601.4, AL049872.1, AL135842.1, AL138751.1, AL158839.1, AL162426.1, AL356135.1, AL591704.7, AL645922.1, AP000244.11, AP000350.8, AP000567.27, AP000648.3, AP000705.6, AP000859.4, AP001506.1, AP001888.1, AP006294.2, AP1B1P2, APOOP3, ARAFP1, ARAFP2, ARAFP3,
ARL2BPP7, ARL2BPP8, ARL5AP1, ATP5MC1P8, ATP6V0E1P4, B3GNT2P1, BCRP9, BNIP3P31, BOD1P2, BOLA3P1, BPY2DP, BRD9P1, BRK1P2, BRWD1P1, BRWD1P2, BTBD7P2, BTG4P1, BUB1P1, C1QL1P1, CDRT15P5, C2orf69P4, CALML5, CDY12P, CDY13P, CDY14P,
CDY15P, CDY17P, CDY19P, CDY1B, CDY23P, CDY2B, CDY5P, CDY8P, CDY9P, CEND1P1, CFTRP3, CH17-132F21.4, CH17-184J24.2, CH17-184J24.3, CH17-184J24.4, CH17-184J24.5, CH17-212P11.6, CH17-212P11.8, CH17-220P3.1, CH17-220P3.2, CH17-220P3.3, CH17-223I5.1, CH17-223I5.10, CH17-223I5.7, CH17-333M13.2,
CH17-60O17.6, CHEK2P3, CHEK2P4, CLUHP2, COX6CP8, CR753845.1, CR759815.1, CR847794.1, CRIP1P1, CRYGEP, CRYGGP, CST11, CST9LP2, CSTP1, CT45A8, CT45A9, CT476828.1, CT476828.10, CT476828.11, CT476828.12, CT476828.13, CT476828.14, CT476828.15, CT476828.16, CT476828.17,
CT476828.18, CT476828.19, CT476828.2, CT476828.22, CT476828.23, CT476828.24, CT476828.25, CT476828.3, CT476828.4, CT476828.6, CT476828.7, CT476828.8, CT476828.9, CT47A1, CT47A10, CT47A2, CT47A3, CT47A4, CT47A5, CT47A6, CT47A7, CT47A8, CT47A9, CTA-21C21.1, CTA-415G2.2,
CTB-47B8.4, CTB-60E11.12, CTB-83J4.3, CTC-233O10.1, CTC-258N23.3, CTC-281M20.3, CTC-394G3.1, CTC-457E21.4, CTC-457E21.7, CTC-550B14.10, CTC-575C13.3, CTC-661I16.2, CTD-2008P7.7, CTD-2031P19.4, CTD-2054H24.1, CTD-2057D4.2, CTD-2132H18.3, CTD-2132H18.5, CTD-2151A2.2, CTD-2151A2.3, CTD-2151L9.2, CTD-2194M22.1, CTD-2197M16.1, CTD-2267G17.2, CTD-2302A16.2
